# S-formylglutathione hydrolase activity

Organism: Aspergillus nidulans FGSC A4
Source: Gene Ontology annotations
Aspect: molecular function
Evidence codes: IBA biological aspect of ancestor; IEA electronic annotation

Catalysis of the reaction: S-formylglutathione + H2O = formate + glutathione + H+.

Genes annotated directly (1):
- ANIA_08782 (S-formylglutathione hydrolase): enables, IBA; IEA

Identifier: GO:0018738
Parent terms: is a thiolester hydrolase activity
